Pulmonary Hypertension MP:0003548
Mus musculus, Enrichr library MGI Mammalian Phenotype Level 4 2024

Set type: genes associated with a phenotype
Resource: http://www.informatics.jax.org/

Genes (13):
- Nppa (natriuretic peptide type A)
- S100a1 (S100 calcium binding protein A1)
- Ace2 (angiotensin converting enzyme 2)
- Cavin1 (caveolae associated 1)
- Ada (adenosine deaminase)
- Adora2a (adenosine A2a receptor)
- Vhl (von Hippel-Lindau tumor suppressor)
- Lmna (lamin A)
- Vip (vasoactive intestinal polypeptide)
- Nos3 (nitric oxide synthase 3, endothelial cell)
- Cav1 (caveolin 1, caveolae protein)
- Bmpr2 (bone morphogenetic protein receptor type 2)
- Erg (ETS transcription factor)
